generalized atherosclerosis
Homo sapiens, Harmonizome dataset DISEASES Text-mining Gene-Disease Association Evidence Scores

Set type: disease
Association: gene-disease associations from automated text-mining of biomedical literature
Measurement: association by text-mining

Genes (18):
ACE, CYP4A11, HES2, CRP, ATP1A1, PLTP, APOE, VWF, THBD, LDLR, INS, MTHFR, AGTR1, SELL, ALB, GSTT4, GSTT1, COMT
